Organism: Rattus norvegicus
Source: miEAA, GO Annotations indirect mature

microRNAs (10):
rno-miR-9a-5p rno-miR-429 rno-miR-141-3p rno-miR-195-5p rno-miR-200a-3p rno-miR-203a-3p rno-miR-200c-3p rno-miR-200b-3p rno-miR-215 rno-miR-192-5p

microRNA set: astrocyte activation (GO:0048143)
